distal arthrogryposis
Homo sapiens, Alliance of Genome Resources disease annotations

A muscle tissue disease characterized by congenital joint contractures of hand and feet.

Identifier: DOID:0050646
Synonyms: distal arthrogryposis multiplex congenita
Parent terms: is a arthrogryposis multiplex congenita; is a muscle tissue disease
Child terms with annotated genes: distal arthrogryposis type 5D (1); congenital contractural arachnodactyly (1); distal arthrogryposis type 1 (13); distal arthrogryposis type 7 (1); Freeman-Sheldon syndrome (10); distal arthrogryposis type 3 (1); distal arthrogryposis type 5 (2); Schaaf-Yang syndrome (2); X-linked spinal muscular atrophy 2 (1); Distal Arthrogryposis Type 2 (12)
Evidence codes: IAGP association of genotype and phenotype; IEA electronic annotation

Associated genes (18):
- ADAMTS15 (ADAM metallopeptidase with thrombospondin type 1 motif 15): implicated, IAGP
- ECEL1 (endothelin converting enzyme like 1): implicated via orthology, IEA based on Ecel1 (Mmu)
- FBN2 (fibrillin 2): implicated via orthology, IEA based on Fbn2 (Mmu)
- MET (MET proto-oncogene, receptor tyrosine kinase): implicated, IAGP
- MYBPC1 (myosin binding protein C1): implicated via orthology, IEA based on mybpc1 (Dre)
- MYH1 (myosin heavy chain 1): implicated via orthology, IEA based on Mhc (Dme)
- MYH13 (myosin heavy chain 13): implicated via orthology, IEA based on Mhc (Dme)
- MYH15 (myosin heavy chain 15): implicated via orthology, IEA based on Mhc (Dme)
- MYH2 (myosin heavy chain 2): implicated via orthology, IEA based on Mhc (Dme)
- MYH3 (myosin heavy chain 3): implicated via orthology, IEA based on Mhc (Dme)
- MYH4 (myosin heavy chain 4): implicated via orthology, IEA based on Mhc (Dme)
- MYH6 (myosin heavy chain 6): implicated via orthology, IEA based on Mhc (Dme), smyhc1 (Dre)
- MYH7 (myosin heavy chain 7): implicated via orthology, IEA based on Mhc (Dme), smyhc1 (Dre)
- MYH7B (myosin heavy chain 7B): implicated via orthology, IEA based on Mhc (Dme)
- MYH8 (myosin heavy chain 8): implicated via orthology, IEA based on Mhc (Dme)
- PIEZO2 (piezo type mechanosensitive ion channel component 2): implicated, IAGP
- TNNI2 (troponin I2, fast skeletal type): implicated via orthology, IEA based on Tnni2 (Mmu)
- ZBTB42 (zinc finger and BTB domain containing 42): implicated via orthology, IEA based on zbtb42 (Dre)

Further genes annotated to more specific terms (7):
- TPM2 (tropomyosin 2)
- MAGEL2 (MAGE family member L2)
- PIEZO1 (piezo type mechanosensitive ion channel component 1 (Er blood group))
- TNNT3 (troponin T3, fast skeletal type)
- MYL11 (myosin light chain 11)
- CYFIP1 (cytoplasmic FMR1 interacting protein 1)
- UBA1 (ubiquitin like modifier activating enzyme 1)
